microRNA set: MKS complex (GO:0036038)
Species: Mus musculus
Database: miEAA, GO Annotations indirect mature

microRNAs (6):
mmu-miR-136-5p, mmu-miR-15a-5p, mmu-miR-223-3p, mmu-miR-495-3p, mmu-miR-181a-5p, mmu-miR-1192
